Organism: Homo sapiens
Source: Enrichr library Rare Diseases GeneRIF ARCHS4 Predictions
Set type: genes associated with a disease
Resource: https://www.ncbi.nlm.nih.gov/gene/about-generif

Genes (200):
ABCA7, ABTB1, ACTR2, ADAM8, ADAR, ADCY7, ADGRE2, ADGRE5, AKNA, ALOX5, ANXA11, AOAH, AP5B1, APBB1IP, APOBR, ARAP1, ARHGAP27, ARHGAP30, ARHGAP4, ARHGAP45, ARHGEF1, ARHGEF2, ARRB2, ATG16L2, BCL3,
C5AR1, CCR1, CD300LB, CD4, CDC42SE1, CFP, CHST11, CORO1A, COTL1, CSF2RB, CSK, CTDSP1, CTSS, CYBB, CYTH1, CYTH4, DCAF15, DENND3, DENND4B, DNM2, DOCK2, DOCK8, DOK3, EFHD2, EHBP1L1,
ELF4, ELL, EMILIN2, EML3, EVI2B, FBRS, FCGR2C, FERMT3, FGR, FMNL1, FOSL2, FURIN, GAK, GMIP, GNAI2, GPSM3, GRK2, GRK6, HCK, HCLS1, HLA-A, HLA-B, HLA-E, IGF2R, IKZF1,
IL10RA, IL17RA, IL6R, IRAK3, ISY1-RAB43, ITGAM, ITGAX, KDM2A, KHNYN, KLF13, LAPTM5, LCP1, LCP2, LGALS9, LILRB2, LILRB3, LRCH4, LRP10, LRRC25, LSP1, LYN, MAN2B1, MAP3K3, MAPKAPK2, MCL1,
MGAT1, MPEG1, MSN, MYH9, MYO1F, MYO1G, MYO9B, NADK, NBEAL2, NCF1, NCF1B, NCF2, NCF4, NCKAP1L, NFAM1, NLRC5, NOD2, NRROS, OGFR, OSCAR, PACSIN2, PARVG, PBX2, PICALM, PIK3AP1,
PIK3CD, PIK3R5, PILRA, PLCB2, PLEKHO2, PPM1M, PPP1R18, PPP6R1, PREX1, PRKCD, PRMT2IP, PTAFR, PTK2B, PTPN6, PTPRE, PTPRJ, RAB35, RAPGEF1, RARA, RASSF5, RELT, RHOG, RIN3, RPS6KA1, SBNO2,
SECTM1, SH3BP1, SHKBP1, SIGLEC9, SIPA1, SMAP2, SMCR8, SP1, SPI1, SSH2, STAT5B, STAT6, STK40, STX11, STXBP2, SUN2, SYK, TAP1, TBC1D2B, TBXAS1, TCIRG1, TEP1, TGFB1, TGOLN2, THEMIS2,
TLN1, TLR2, TLR4, TLR8, TMEM127, TNFRSF14, TNFRSF1B, TNIP1, TRAPPC10, TRAPPC14, TRIM25, TYK2, UNC13D, UNC93B1, UPF1, VASP, VSIR, WAS, WDR81, WIPF1, XPO6, ZDHHC18, ZNF592, ZNF710, ZYX

Gene set: Acute myeloblastic leukemia type 4
